Organism: Caenorhabditis elegans
Source: WormEnrichr library GO Biological Process AutoRIF
Set type: genes linked to the term through PubMed papers that mention both

Genes (18):
- F46C5.9 (WD_REPEATS_REGION domain-containing protein)
- cdf-1 (Cation diffusion facilitator family protein 1;Zinc transporter 1)
- clh-3 (Chloride channel protein;Chloride channel protein clh-3)
- nra-2 (Nicalin)
- slo-2 (RCK N-terminal domain-containing protein)
- smf-1 (NRAMP-like transporter smf-1)
- gtl-2 (LSDAT_euk domain-containing protein)
- smf-2 (NRAMP-like transporter smf-2)
- gtl-1 (TRPM SLOG domain-containing protein)
- ttm-1 (Zinc transporter ttm-1)
- pbo-4 (Na(+)/H(+) exchanger protein 7)
- cdf-2 (Cation efflux protein cytoplasmic domain-containing protein)
- gon-2 (LSDAT_euk domain-containing protein;Transient receptor potential channel)
- mec-10 (Degenerin mec-10)
- mec-4 (Degenerin mec-4)
- clhm-1 (Calcium homeostasis modulator protein)
- acr-2 (Acetylcholine receptor subunit beta-type acr-2)
- sur-7 (SUppressor of activated let-60 Ras)

Gene list: cellular metal ion homeostasis (GO:0006875)
